paranasal sinus benign neoplasm
Drosophila melanogaster, Alliance of Genome Resources disease annotations

Identifier: DOID:1350
Parent terms: is a respiratory system benign neoplasm; is a Paranasal Sinus Neoplasms
Evidence codes: IEA electronic annotation

Associated genes (1):
- p53 (p53): implicated via orthology, IEA based on TP53 (Hsa)
